Immunological synapse
Homo sapiens, Enrichr library Jensen COMPARTMENTS

Set type: proteins located in a subcellular compartment
Resource: http://compartments.jensenlab.org/

Genes (30):
- ALCAM (activated leukocyte cell adhesion molecule)
- BCL10 (BCL10 immune signaling adaptor)
- CARD11 (caspase recruitment domain family member 11)
- CARMIL2 (capping protein regulator and myosin 1 linker 2)
- CD28 (CD28 molecule)
- CD37 (CD37 molecule)
- CD3E (CD3 epsilon subunit of T-cell receptor complex)
- CD53 (CD53 molecule)
- CD81 (CD81 molecule)
- CORO1A (coronin 1A)
- DLG1 (discs large MAGUK scaffold protein 1)
- DUSP3 (dual specificity phosphatase 3)
- EZR (ezrin)
- GZMA (granzyme A)
- GZMB (granzyme B)
- HAVCR2 (hepatitis A virus cellular receptor 2)
- ICAM1 (intercellular adhesion molecule 1)
- LAT (linker for activation of T cells)
- LCK (LCK proto-oncogene, Src family tyrosine kinase)
- LGALS3 (galectin 3)
- MYH9 (myosin heavy chain 9)
- PDCD6IP (programmed cell death 6 interacting protein)
- PRKCQ (protein kinase C theta)
- PTPRJ (protein tyrosine phosphatase receptor type J)
- RHOH (ras homolog family member H)
- SCIMP (SLP adaptor and CSK interacting membrane protein)
- SNX27 (sorting nexin 27)
- SOCS6 (suppressor of cytokine signaling 6)
- STX7 (syntaxin 7)
- ZAP70 (zeta chain of T cell receptor associated protein kinase 70)
